# ARID1A (AT-rich interaction domain 1A)

Organism: Homo sapiens
Source: RegNetwork

Targets (5):
SMARCA4 IGH SMAD3 MLLT1 CDKN1A
